Organism: Homo sapiens
Source: Harmonizome dataset PFOCR Pathway Figure Associations 2024
Set type: pathway
Association: protein-pathway associations extracted from figures in published literature
Measurement: association by literature curation

Genes (12):
- DAXX (death domain associated protein)
- TNF (tumor necrosis factor)
- FADD (Fas associated via death domain)
- TRAF2 (TNF receptor associated factor 2)
- TRAF1 (TNF receptor associated factor 1)
- BMF (Bcl2 modifying factor)
- BID (BH3 interacting domain death agonist)
- CDC37 (cell division cycle 37, HSP90 cochaperone)
- BCL2 (BCL2 apoptosis regulator)
- TRADD (TNFRSF1A associated via death domain)
- BAX (BCL2 associated X, apoptosis regulator)
- BAD (BCL2 associated agonist of cell death)

Set: PMC1236700__F2
Regulation of the extrinsic pathway by Hsps (Pathway Figure Optical Character Recognition, )
Study: PMC1236700
Link: https://pfocr.wikipathways.org/figures/PMC1236700__F2.html
